# Vasculitis

Organism: Homo sapiens
Source: Comparative Toxicogenomics Database

Marker or mechanism genes (6):
- CBL (Cbl proto-oncogene): PMID 20694012
- GATA2 (GATA binding protein 2): PMID 28569748
- MOCOS (molybdenum cofactor sulfurase): PMID 29935280
- NFKBIA (NFKB inhibitor alpha): PMID 28569748
- SENP1 (SUMO specific peptidase 1): PMID 28569748
- SERPINA1 (serpin family A member 1): PMID 1684994

Identifier: MESH:D014657
